GO term: transcription by RNA polymerase I
Species: Schizosaccharomyces pombe
Database: Gene Ontology annotations
Description: The synthesis of RNA from a DNA template by RNA polymerase I (RNAP I), originating at an RNAP I promoter.
Identifier: GO:0006360
Synonyms: transcription from Pol I promoter; transcription from RNA polymerase I promoter
Parent terms: is a DNA-templated transcription
Child terms with annotated genes: transcription initiation at RNA polymerase I promoter (22); transcription elongation by RNA polymerase I (14); termination of RNA polymerase I transcription (15); nucleolar large rRNA transcription by RNA polymerase I (17)
Aspect: biological process
Evidence codes: IBA biological aspect of ancestor; IEA electronic annotation; IGI genetic interaction; IMP mutant phenotype; ISO sequence orthology; ISS sequence or structural similarity

Genes annotated directly (15):
- rpc10 (DNA-directed RNA polymerase subunit Rpc10): involved in, IGI with SGD:S000001185 PMID:9290054
- rrn3 (RNA polymerase I general transcription inititation factor subunit Rrn3): involved in, IEA
- rrn10 (RNA polymerase I upstream activation factor complex subunit Rrn10): involved in, IEA
- rpb5 (DNA-directed RNA polymerase subunit Rpb5): involved in, IGI with SGD:S000000358 PMID:9499374
- rpb6 (DNA-directed RNA polymerase subunit Rpb6): involved in, IBA
- hmo1 (upstream binding transcription factor, RNA polymerase I specific, Hmo1): involved in, IMP PMID:24021628
- ker1 (DNA-directed RNA polymerase I complex subunit Ker1): involved in, IGI with rpa43 PMID:15647272
- spt2 (histone H3-H4 chaperone Spt2): involved in, IBA
- rpc19 (DNA-directed RNA polymerase I and III subunit Rpc19): involved in, IGI with SGD:S000005057 PMID:10079952
- rpc40 (DNA-directed RNA polymerase I and III subunit Rpc40): involved in, IGI with SGD:S000006314 PMID:10628857
- acr1 (RNA polymerase I upstream activation factor complex subunit Acr1): involved in, ISO
- fib1 (fibrillarin): involved in, ISO
- rpb10 (DNA-directed RNA polymerase subunit Rpb10): involved in, IGI with SGD:S000005736 PMID:9157844; IBA
- rpa34 (DNA-directed RNA polymerase I complex subunit Rpa34): involved in, IEA; ISS
- rrn7 (RNA polymerase I general transcription initiation factor subunit Rrn7): involved in, IEA

Further genes annotated to more specific terms (15):
- dcr1 (dicer)
- eta2 (RNA polymerase I termination factor, Myb family Eta2)
- nuc1 (DNA-directed RNA polymerase I core subunit Nuc1)
- reb1 (RNA polymerase I transcription termination factor/ RNA polymerase II transcription factor Reb1)
- rpa12 (DNA-directed RNA polymerase I core subunit Rpa12)
- rpa2 (DNA-directed RNA polymerase I core subunit Rpa2)
- rpa43 (DNA-directed RNA polymerase I subunit Rpa43)
- rpa49 (DNA-directed RNA polymerase I complex subunit Rpa49)
- rpb8 (DNA-directed RNA polymerase subunit Rpb8)
- rrn11 (RNA polymerase I transcription factor subunit Rrn11)
- rrn5 (RNA polymerase I upstream activation factor complex subunit Rrn5)
- rrn6 (RNA polymerase I transcription factor subunit Rrn6)
- spp27 (RNA polymerase I upstream activation factor complex subunit Spp27)
- tbp1 (TATA-binding protein)
- tpr1 (RNA polymerase II-associated Paf1 complex subunit Tpr1)
